Relations of Homo sapiens CCDC24 in curated interaction databases, through Pathway Commons

CCDC24 interacts with ADRA2C (IntAct/BioGRID) [PMID 32296183]; AKAP8L (IntAct/BioGRID) [PMID 32296183]; ANTKMT (IntAct/BioGRID) [PMID 32296183]; BRCA2 (BioGRID) [PMID 27433848]; CDC23 (IntAct/BioGRID) [PMID 25416956]; CIMIP2B (IntAct/BioGRID) [PMID 32296183]; DISC1 (IntAct/BioGRID) [PMID 17043677, 31413325]; FNTB (IntAct/BioGRID) [PMID 32296183]; GATA1 (IntAct/BioGRID) [PMID 25416956, 32296183]; HYI (BioGRID) [PMID 32296183]; IKZF3 (IntAct/BioGRID) [PMID 32296183]; ITSN1 (IntAct) [PMID 35914814]; KRT33B (IntAct/BioGRID) [PMID 32296183]; KRT34 (IntAct/BioGRID) [PMID 32296183]; KRTAP13-2 (IntAct/BioGRID) [PMID 32296183]; KRTAP15-1 (IntAct/BioGRID) [PMID 32296183]; KRTAP19-1 (IntAct/BioGRID) [PMID 32296183]; KRTAP19-6 (IntAct/BioGRID) [PMID 32296183]; KRTAP19-7 (IntAct/BioGRID) [PMID 32296183]; KRTAP6-1 (IntAct/BioGRID) [PMID 32296183]; KRTAP6-3 (BioGRID) [PMID 32296183]; LRP2BP (IntAct/BioGRID) [PMID 32296183]; MAGEA6 (IntAct/BioGRID) [PMID 32296183]; NDUFAB1 (IntAct/BioGRID) [PMID 32296183]; NDUFB7 (IntAct/BioGRID) [PMID 32296183].
CCDC24 interacts with OIP5 (IntAct/BioGRID) [PMID 32296183]; REN (IntAct/BioGRID) [PMID 27107012]; RNF31 (IntAct/BioGRID) [PMID 25416956, 29892012]; TCEAL8 (IntAct/BioGRID) [PMID 32296183]; TRIM42 (IntAct/BioGRID) [PMID 32296183]; TRIP6 (IntAct/BioGRID) [PMID 32296183]; TTC23 (IntAct/BioGRID) [PMID 32296183]; TTC23L (IntAct/BioGRID) [PMID 32296183]; USHBP1 (IntAct/BioGRID) [PMID 25416956, 32296183]; USP54 (IntAct/BioGRID) [PMID 32296183]; WWOX (IntAct/BioGRID) [PMID 32296183]; ZMYND12 (IntAct/BioGRID) [PMID 32296183].